Organism: Homo sapiens
Source: miEAA, miRPathDB GO Biological process mature

microRNAs (3):
- hsa-miR-1-3p
- hsa-miR-196b-5p
- hsa-miR-4260

microRNA set: regulation of high voltage-gated calcium channel activity
